Phenotype: mammary gland hypoplasia
Species: Rattus norvegicus
Database: Rat Genome Database, Mammalian Phenotype annotations
Description: decrease in the number of normal cells in normal arrangement in the mammary gland, typically resulting in decreased size
Identifier: MP:0003344
Synonyms: breast hypoplasia; Brustdruese hypoplasia; glandula mammaria hypoplasia; Lactiferous gland hypoplasia; lactiferous gland hypoplasia; Lobe of breast hypoplasia
Parent terms: is a abnormal mammary gland morphology

Genes whose perturbation gives this phenotype (1):
- Edaradd (EDAR associated via death domain): PMID:15829729
